Gene list: alzheimer's disease
Species: Homo sapiens
Database: Harmonizome dataset GAD Gene-Disease Associations
Description: A tauopathy that results in progressive memory loss, impaired thinking, disorientation, and changes in personality and mood starting and leads in advanced cases to a profound decline in cognitive and physical functioning and is marked histologically by the degeneration of brain neurons especially in the cerebral cortex and by the presence of neurofibrillary tangles and plaques containing beta-amyloid. It is characterized by memory lapses, confusion, emotional instability and progressive loss of mental ability. (Human Disease Ontology, DOID_10652)
Set type: disease
Association: gene-disease associations curated from genetic association studies
Measurement: genetic association by data aggregation from genome-wide association and other genetic association studies

Genes (667):
YWHAZ, GAB2, NTRK2, MT-ND5, IGFBP5, APH1B, TNMD, ADIPOR2, CDK5, MARK4, GRB2, ACACB, SOCS1, HNF4A, TRAF3, CARD8, SH3PXD2A, PCK1, MT-ATP8, CX3CL1, GRIN2B, PRND, MT-CO2, ALOX5, DAPK1,
MMP9, ABCA1, VTI1A, ZRSR2, DRD2, EIF4EBP1, SOX3, SAA2, ARMS2, FGFR1, TFCP2, ABCG5, VKORC1, MPO, TGFB1, TTR, AR, KEAP1, PYGB, F3, AGT, CPE, PDGFRB, SASH1, FOCAD,
PPARG, TNFRSF1B, SAA1, IRS2, LIPC, PLA2G2D, NPC1, ADRA2A, PCSK2, SHB, CREBBP, ANGPT4, PSMB9, ADIPOR1, PTGER3, ACTA1, B4GALT1, PRKG1, CTSD, MMP3, APOC1, VCAM1, APBB2, STK11, FGG,
MYO10, TAF8, PLAU, DRD1, SCARB1, PRKAB2, IL3, JCAD, PAFAH1B1, PLA2G4A, MINDY1, SNCA, SLC17A1, GSTM1, PRKAG3, GSK3B, IGF2, CCL4, P2RY12, ADIPOQ, STH, CHRNA3, FRS3, BMS1, C1R,
TCF7L2, COX10, SPP1, PTPN6, SERPINA13P, A2M, C3, FRK, CST8, PTGER2, GCK, CAT, HSPD1, PTGS1, PPP1R10, IL1A, CCDC22, RGSL1, POU2F1, IL1B, FGFR2, BMP7, BACE2, OLIG2, CFP,
CFH, CREB1, IL33, LRAT, LRP1, RARB, PTH, PON3, IL18, HMGCS1, SOAT1, CREM, TPT1, PCSK1, MICB, LRP2, CD5L, HSPA1B, COL25A1, PCED1B, ABCB1, F13A1, GCM1, GSTP1, RNASEL,
BMP3, PPARD, RTN3, CCL3, TBXA2R, PPIL2, CCR5, VGF, SLC6A4, MT-ND2, GAD2, RXRA, RFC3, EDNRA, APP, IL18R1, CDK5R1, TNFRSF6B, HP, PLTP, TLR4, CPT1A, BLOC1S3, TIMP2, PTGFR,
CSPG4, STX1A, LRRTM3, UCP3, PTGIS, ABL1, IL4, NCSTN, PIP4K2B, LTC4S, NFKB1, CALHM3, ATXN1, CHRNA4, SNX5, HLA-DRA, APBB1, F7, DNMBP, TP73, NR1H4, PI4KB, METTL25B, IGFBP1, NR1H2,
ESR1, MSR1, PRKACB, USF2, CDKN2A, APOF, HINT2, ALDH2, BMP1, BLMH, REN, TRAF1, DLST, PARP1, EDN1, RELN, NGFR, DRD4, NOTCH4, AHSG, TNFAIP3, NECTIN2, ADIRF, ALOX12, SEMA3A,
ENTPD7, CACNA1A, CPT1B, BACE1, MTHFR, DISC1, GPAM, ABCG2, FGF2, PZP2P, HMGCS2, ADAM17, ABCA12, LHCGR, CHAT, CHRNA7, PPP3R1, SLC6A3, IL6R, HSD11B1, ELN, GSTO1, IGFBP6, ATP8B4, CETP,
VLDLR, ABCC8, ZNF224, RARA, HSPA2, EXOC3L2, CAMK2G, TFB2M, MTHFD1, AKT1, OTC, CDH11, MMP19, GATA1, GRPR, MMP1, EDNRB, COMP, TRAF5, PIK3R1, ACE, TNF, BMP4, SLC2A1, GRIN3B,
ANKMY1, PDLIM1, BDNF, PGBD1, HFE, CCR1, ARF1, CR1, THRA, HTR6, MTHFD1L, BIN1, LRP8, MAPT, VTI1B, PICALM, COL11A2, TFF2, ADAM12, SEMA4D, CIITA, TBXAS1, HSPG2, NTF3, CXCL8,
ALOX15, CTNNA3, ABCD1, PCDH11X, ADH1A, TF, PON1, PPP1R3A, MLX, TRAK2, TCN1, SERPINC1, SST, THRB, PLA2G6, RARG, CYP26A1, F10, APOB, SIGMAR1, VWF, TNFSF11, REG3A, TAF1, CLU,
MICA, PCNT, SEPTIN3, GSTM3, TNNI3, ENPP1, TRAF2, UBQLN1, CALHM1, AGTR1, CD9, APOO, TIMP1, TTLL7, IRS1, HTR2C, AGER, DXO, S100A6, CSF2, PTPRA, PTGER1, LCN1, CALCR, TNXB,
MEFV, COL1A1, TRIB3, HLA-DRB1, IGF1R, CCNI, CYP19A1, TFB1M, CEBPA, PLAT, IFNG, RUNX2, LRRK2, RRP1, ABL2, IL4R, CCL8, CST3, GDF15, CA9, ELAC2, PRNP, TAPBPL, PTPN1, LRPAP1,
MTPAP, XK, NGF, BCR, SERPINE1, PIN1, STAR, PEA15, WT1, SMAD3, IL1RN, IFNGR1, COX15, EFNA3, IL10, SIT1, SCD, BTN3A2, TP53, GALP, CCDC167, BGLAP, DNM2, CNP, APOE,
F2, TNFRSF11B, VEGFA, ACHE, C4B, TRAF6, CCND3, TNFAIP2, SSX1, DAB2, FGFR3, GHRHR, FTCD, LRP5, GOLM1, TCN2, DAOA, MTOR, ACAN, SELP, ENO2, TRAF4, CAV1, BRD8, PTH1R,
FGA, CH25H, IL12A, PSEN1, NCAPD2, SLC6A12, BCHE, VDR, ADAM9, CD40LG, PHF1, LTB4R, ADRB1, NFE2L2, POSTN, NOS2, HMGCR, CYP46A1, CALHM2, GPX1, MMP16, GSTT1, SRF, HTRA1, ADRB2,
MTR, EGR3, NQO1, FGF13, P3H3, MT-CO1, CYP17A1, PZP, LDLR, MAPK8IP1, AQP10, VWA7, CLPTM1L, SERPINA3, HPGD, GAPDHS, AIF1, NRF1, KCNJ11, FYN, DGAT1, NFRKB, LCAT, TNK1, COL6A1,
SCAP, MT-CO3, KLF5, USF1, PHF12, ECE1, TARDBP, TSPAN9, APBB3, INS, COMT, LIPA, PDGFRA, EGR2, MALRD1, PSENEN, OGG1, CEBPD, TFAM, FAS, CHRNB2, FSHR, FGF1, CTSS, HLA-A,
PHEX, MT-ND4, CTSK, IGFBP3, ALG10, DBH, MT-TL2, FGB, LTA, IRS4, IGFBP2, FGF23, TNFAIP1, PPARA, LPA, SRD5A2, APH1A, CCR2, ACAT1, COL6A2, APOA1, LEPR, KDR, OLR1, LMNA,
NAT1, ALPL, CNTFR, PHACTR2, A2ML1, GC, PPARGC1B, INSIG1, SLC27A2, TET1, MMP2, PIK3CA, COG2, RBP4, NRG1, CYP2D6, PTGS2, HOXD13, MME, NPY2R, C12orf57, AGTR2, GHR, GAPDH, ADRB3,
PSEN2, THBD, MAOA, ITGA2, LHB, SORCS1, PRKAB1, PON2, CD14, PRKAA1, PLA2G7, IGF2R, IGFBP4, UBE2I, MLXIPL, APOC2, KIF11, TNFRSF11A, IL2, CYP11B2, PTPRC, PRDM2, MYORG, APOA5, HHEX,
PPP3CA, ESR2, PTGIR, TNFRSF1A, SPARC, LPL, XRCC1, PPARGC1A, CAPN10, GH1, UBD, DR1, GSTO2, MT-ND1, UBA52P1, PAX2, RXRG, APOD, ADRA1A, SLC18A3, CCNY, HNF1A, NPPB, CCL2, GHRH,
KRT8, HSPA1A, SORL1, SELE, HMOX1, RFC1, MYC, CFB, WWC1, CYP2C18, PITX3, GNB3, APEX1, TOMM40, ITGA2B, TTPA, CASR, MT-ND4L, GRN, PTGER4, NEDD9, CD33, CRP, DRD3, BRD2,
GRIN3A, IDE, VAMP2, APOC3, IL6, TRPC4AP, IL1R2, TMBIM6, PCDH15, PTBP1, IL11, IL1R1, ALOX5AP, PARD6A, DLD, CXCL12, PTGES, IGF1, PTMS, CSK, LCT, MYH13, ICAM1, TMEM217, NTRK1,
EBF3, AHR, PNMT, LINC00687, MLYCD, CBS, NOS3, SIRT1, SLC2A4, SREBF1, CNTN5, CYP1A1, DYRK1A, RXRB, ACTN3, HTR2A, JAG1
